PDCD1LG2
Homo sapiens, Harmonizome dataset Pathway Commons Protein-Protein Interactions

programmed cell death 1 ligand 2.  (NCBI Entrez Gene Database, 80380)

Link: http://www.ncbi.nlm.nih.gov/gene/80380
Set type: interacting protein
Association: protein-protein associations from low-throughput or high-throughput protein-protein interaction data
Measurement: association by data aggregation

Genes (23):
HLA-DRB1, TRB, TRA, TRAC, CD3G, HLA-DRA, LCK, HLA-DRB5, HLA-DQB1, TRBC1, HLA-DPB1, HLA-DQA2, TRBV12-3, HLA-DRB3, HLA-DQB2, CD3D, HLA-DPA1, HLA-DRB4, CD3E, PDCD1, CD247, HLA-DQA1, CD4
